Organism: Homo sapiens
Source: Probes & Drugs

Targets (5):
- RAD51 (RAD51 recombinase): biochemical pActivity 5.53
- HPGD (15-hydroxyprostaglandin dehydrogenase): biochemical pActivity 6.05
- MAPT (microtubule associated protein tau): biochemical pActivity 5.05
- ALDH1A1 (aldehyde dehydrogenase 1 family member A1): biochemical pActivity 5.45
- DNAB: biochemical pActivity 5.0

Compound: PD229388
